Organism: Mus musculus
Source: MSigDB 2026.2.Mm, GO biological process

Members (21):
Btk C3 Ccr7 Cd24a Cd28 Cd81 Cnr1 Fcer1a Fcer1g Fcgr1 Fcgr3 Ighe Ighg1 Ighg2b Ighg2c Ighg3 Kars1 Lta Park7 Tnf Zp3

Gene set: GOBP_POSITIVE_REGULATION_OF_INFLAMMATORY_RESPONSE_TO_ANTIGENIC_STIMULUS
positive regulation of inflammatory response to antigenic stimulus
Exact source: GO:0002863
